# mechanosensitive

Organism: Homo sapiens
Source: Harmonizome dataset GeneRIF Biological Term Annotations
Set type: biological term
Association: gene-biological term associations from literature-supported statements describing functions of genes
Measurement: association by literature curation

Genes (17):
- ANO1 (anoctamin 1)
- BMP4 (bone morphogenetic protein 4)
- CITED2 (Cbp/p300 interacting transactivator with ED-rich tail 2)
- EDN1 (endothelin 1)
- FLNA (filamin A)
- GNA11 (G protein subunit alpha 11)
- GNAQ (G protein subunit alpha q)
- ITGB1 (integrin subunit beta 1)
- MIR146A (microRNA 146a)
- MIR26A1 (microRNA 26a-1)
- PECAM1 (platelet and endothelial cell adhesion molecule 1)
- PIEZO1 (piezo type mechanosensitive ion channel component 1 (Er blood group))
- PKD2 (polycystin 2, transient receptor potential cation channel)
- SCNN1A (sodium channel epithelial 1 subunit alpha)
- TRPC1 (transient receptor potential cation channel subfamily C member 1)
- TRPC6 (transient receptor potential cation channel subfamily C member 6)
- TRPV1 (transient receptor potential cation channel subfamily V member 1)
